Organism: Mus musculus (genes given as human orthologs)
Source: Harmonizome dataset MPO Gene-Phenotype Associations
Set type: phenotype
Association: gene-phenotype associations from phenotyping studies of knockout mice
Measurement: association by various assays depending on phenotype

Genes (10):
APC2, ASS1, ASTN1, CADPS2, CEND1, GNPAT, KIF14, PLXNB2, POMK, SEMA4C

Gene list: abnormal cerebellar granule cell migration
any anomaly in the movement of cerebellar granule cell neurons from the germinal zone into the granule cell layer of the cerebellum along radial glia fibers during development of the cerebellar cortex (Mammalian Phenotype Ontology, MP_0009977)
Link: http://www.informatics.jax.org/searches/Phat.cgi?id=MP:0009977
